# hormone secretion

Organism: Rattus norvegicus
Source: Gene Ontology annotations
Aspect: biological process
Evidence codes: IBA biological aspect of ancestor; IDA direct assay; IEA electronic annotation; ISO sequence orthology

The regulated release of hormones, substances with a specific regulatory effect on a particular organ or group of cells.

Genes annotated directly (6):
- Ffar4 (free fatty acid receptor 4): acts upstream of or within, ISO | involved in, IBA
- Ltbp4 (latent transforming growth factor beta binding protein 4): acts upstream of or within, ISO
- Glp1r (glucagon-like peptide 1 receptor): acts upstream of or within positive effect, ISO | involved in, IDA PMID:8828468; IEA
- Vamp2 (vesicle-associated membrane protein 2): involved in, ISO
- Stx1a (syntaxin 1A): involved in, IEA; ISO
- Rapgef4 (Rap guanine nucleotide exchange factor 4): acts upstream of or within positive effect, ISO

Further genes annotated to more specific terms (101):
Abcb1a, Abcb1b, Acvr2b, Adcyap1, Adora3, Agt, Anxa1, Aqp1, Btk, Cacna1c, Cartpt, Ccdc186, Cckar, Cdk16, Cga, Cltrn, Cpe, Cplx1, Cplx3, Cyb5r4, Dgat1, Ecrg4, Edn1, Edn3, Exoc3l1,
Fam3a, Fam3b, Ffar1, Fkbp1b, Foxd1, Fshb, Fshr, Fzd4, Gata3, Ghrh, Ghsr, Gpr119, Hmga1, Hnf1a, Hnf1b, Htt, Il1rn, Il6, Ildr2, Inhba, Jagn1, Kcnq1, Lep, Lyn, Mafa,
Mc4r, Myo5a, Neurod1, Niban2, Npff, Park7, Pclo, Pdx1, Pomc, Prkaca, Ptprn, Ptprn2, Rab11b, Rab11fip2, Rab11fip5, Rab1a, Rab3a, Rab44, Raf1, Rbm4, Rims2, Selenom, Selenot, Slc16a10, Slc16a2,
Slc18a2, Slc30a8, Smad2, Smpd3, Snap23, Snap25, Snapin, Snord33, Snord34, Snord35a, Snx19, Stxbp3, Syt13, Syt4, Syt7, Tacr2, Tbx3, Tmf1, Tor2a, Trpv4, Trpv6, Ube2q1, Vgf, Vip, Wnk4,
Ywhaz

Identifier: GO:0046879
Parent terms: is a hormone transport; is a signal release
Child terms with annotated genes: histamine secretion involved in inflammatory response (7); peptide hormone secretion (85); gonadotropin secretion (5); parathyroid hormone secretion (2); steroid hormone secretion (9)
